# distal arthrogryposis type 1

Organism: Drosophila melanogaster
Source: Alliance of Genome Resources disease annotations
Evidence codes: IEA electronic annotation

A distal arthrogryposis characterized by autosomal domiant inheritance of contractures of the distal regions of the hands and feet with no facial involvement or other anomalies.

Associated genes (3):
- Tm1 (Tropomyosin 1): implicated via orthology, IEA based on TPM2 (Hsa)
- Tm2 (Tropomyosin 2): implicated via orthology, IEA based on TPM2 (Hsa)
- Mhc (Myosin heavy chain): implicated, CEA (P{Mhc.DA1}unspecified) PMID:32799913

Further genes annotated to more specific terms (2):
- MnM (myomesin and myosin binding protein)
- Mlc2 (Myosin light chain 2)

Identifier: DOID:0111596
Synonyms: AMCD1; DA1; digitotalar dysmorphism; distal arthrogryposis multiplex congenita, type 1; distal arthrogryposis multiplex congenita, type I; hereditary ulnar drift
Parent terms: is a distal arthrogryposis; is a Congenital Foot Deformities; is a Congenital Hand Deformities
Child terms with annotated genes: distal arthrogryposis type 1A (3); distal arthrogryposis type 1B (1); distal arthrogryposis type 1C (1)
